Set: UDP-N-acetylglucosamine metabolic process (GO:0006047)
Species: Drosophila melanogaster
Database: FlyEnrichr library GO Biological Process GeneRIF
Set type: genes linked to the term through PubMed papers that mention both

Genes (9):
- 249869
- 45938
- bnl (branchless)
- botv (brother of tout-velu)
- brn (brainiac)
- egh (egghead)
- Gale (UDP-galactose 4'-epimerase)
- Gfat1 (Glutamine:fructose-6-phosphate aminotransferase 1)
- mmy (mummy)
